TG(22:0/20:2n6/20:4(5Z,8Z,11Z,14Z))
Homo sapiens, Harmonizome dataset HMDB Metabolites of Enzymes

Link: http://www.hmdb.ca/metabolites/HMDB46695
Set type: metabolite
Association: protein-metabolite associations by manual literature curation
Measurement: association by literature curation

Genes (34):
- APOA1 (apolipoprotein A1)
- APOA4 (apolipoprotein A4)
- APOA5 (apolipoprotein A5)
- APOB (apolipoprotein B)
- APOC3 (apolipoprotein C3)
- APOE (apolipoprotein E)
- CD36 (CD36 molecule (CD36 blood group))
- CEL (carboxyl ester lipase)
- CES1 (carboxylesterase 1)
- CETP (cholesteryl ester transfer protein)
- CPT1A (carnitine palmitoyltransferase 1A)
- CPT1B (carnitine palmitoyltransferase 1B)
- CPT2 (carnitine palmitoyltransferase 2)
- DGAT1 (diacylglycerol O-acyltransferase 1)
- DGAT2 (diacylglycerol O-acyltransferase 2)
- LIPA (lipase A, lysosomal acid type)
- LIPC (lipase C, hepatic type)
- LIPE (lipase E, hormone sensitive type)
- LIPF (lipase F, gastric type)
- LIPG (lipase G, endothelial type)
- LPL (lipoprotein lipase)
- MGLL (monoglyceride lipase)
- MOGAT1 (monoacylglycerol O-acyltransferase 1)
- MOGAT2 (monoacylglycerol O-acyltransferase 2)
- MOGAT3 (monoacylglycerol O-acyltransferase 3)
- MTTP (microsomal triglyceride transfer protein)
- P4HB (prolyl 4-hydroxylase subunit beta)
- PLB1 (phospholipase B1)
- PNLIP (pancreatic lipase)
- PNLIPRP1 (pancreatic lipase related protein 1)
- PNLIPRP2 (pancreatic lipase related protein 2 (gene/pseudogene))
- PNPLA3 (patatin like domain 3, 1-acylglycerol-3-phosphate O-acyltransferase)
- PNPLA4 (patatin like domain 4, phospholipase and triacylglycerol lipase)
- SLC27A1 (solute carrier family 27 member 1)
